cellular response to molecule of bacterial origin
Drosophila melanogaster, Gene Ontology annotations

Any process that results in a change in state or activity of a cell (in terms of movement, secretion, enzyme production, gene expression, etc.) as a result of a stimulus by molecules of bacterial origin such as peptides derived from bacterial flagellin.

Identifier: GO:0071219
Synonyms: cellular response to bacteria associated molecule; cellular response to bacterial associated molecule; cellular response to bacterium associated molecule
Parent terms: is a response to molecule of bacterial origin; is a cellular response to biotic stimulus
Child terms with annotated genes: cellular response to lipopolysaccharide (5); cellular response to peptidoglycan (2)
Aspect: biological process
Evidence codes: IMP mutant phenotype

Genes annotated directly (1):
- psh (persephone): involved in, IMP PMID:18724373

Further genes annotated to more specific terms (7):
- pll (pelle)
- Stat92E (Signal-transducer and activator of transcription protein at 92E)
- Tak1 (TGF-beta activated kinase 1)
- Traf6 (TNF-receptor-associated factor 6)
- tub (tube)
- Vps16B (Vacuolar protein sorting 16B)
- Vps33B (Vacuolar protein sorting 33B)
